# NEK9 (NIMA related kinase 9)

Organism: Homo sapiens
Source: KEA3, GTEx.coexp library
Content: genes co-expressed with the kinase across GTEx samples

Co-expressed genes (300):
A2M-AS1, AAAS, ABL1, ACIN1, ADAM33, ADAMTS9-AS2, ANAPC16, ANGPTL1, ANKRD10, ANKS1A, ANO6, ANTXR2, ARHGAP10, ARIH2, ARMCX1, ARMCX4, ATP8B2, ATXN2, BAG2, BAZ1B, BBS4, BCL9, BMPR1A, BNC2, C19orf44,
C6orf89, CACNA1H, CALD1, CAPN7, CARF, CASP8AP2, CBY1, CCDC66, CCDC69, CCDC9B, CDK13, CEP290, CEP44, CGGBP1, CHROMR, CNTLN, COL6A1, CSDE1, CTF1, CZIB, DCAF17, DCAF8, DCP1B, DCUN1D4, DDR2,
DENND2B, DET1, DHX35, DIP2C, DM1-AS, DMD, DMPK, DMTF1, DNAJC13, DORIP1, DPF2, DVL3, ELP2, EMILIN1, EOLA2-DT, EP400, ERCC6L2, EVC, FAM227B, FAM234A, FBH1, FBXO30, FERMT2, FHIP2A, GABPB2,
GATAD1, GFOD3P, GLI2, GTF2IRD2, GTF2IRD2B, HAND2, HAND2-AS1, HCG11, HEATR6, HELQ, HELZ, HEMK2, HERC2, HP1BP3, HSPG2, ICE1, ICE2, IFT81, IMMP2L, INPP5B, INPPL1, INTS3, INVS, IRAK1BP1, JPH2,
KANK2, KANSL3, KAT6B, KIF7, KLHDC1, KLHL20, KRIT1, LAMB2, LATS1, LIMS2, LINC02268, LMAN2L, LRCH3, LRRC41, LSM14A, LZTS2, MAF1, MAGI2-AS3, MAP3K20, MAST2, MED12, METAP1D, MGA, MITF, MLH3,
MLLT10, MPHOSPH8, MTA1, MTR, MTX3, MUS81, N4BP2L2, NFATC4, NFIC, NPHP3, NPR2, NR2C1, NRP2, PABPC5, PALLD, PAN2, PARVA, PBRM1, PBX1, PCID2, PCMTD1, PDZRN3, PGM5, PHC3, PHF2,
PIBF1, PKDCC, PNISR, POGZ, POLI, POLK, PPP1R12A, PPP1R12B, PPP6R3, PRDM5, PRIMPOL, PRKD3, PRP4K, PRPF40B, PRPF8, PTCD3, PYROXD2, RAD52, RBM12B, RBM41, RBM6, RBPMS, RERE, RNF150, ROR2,
RPRD2, RYK, SCMH1, SENP6, SHPRH, SIX5, SLC12A4, SMAD4, SMARCA1, SMTN, SMYD4, SNX13, SON, SOS1, SPECC1L, SRF, SRRM1, SRSF1, STON1, STX2, STXBP4, SUPT7L, SVIL, SYDE1, SYDE2,
SYNM, SYNPO2, TAF1, TASOR2, TBC1D1, TBC1D19, TEAD1, TEAD2, TGFB1I1, THAP6, THRAP3, THUMPD1, TIA1, TIGD7, TMEM200B, TMEM245, TNRC18, TNRC6A, TNS2, TOR1AIP1, TPM1, TRIM68, TRMT13, TRPM7, TSHZ3,
TSTD2, TTC14, TTC23, TTC28, TTC28-AS1, TUG1, TUT4, TXLNA, TYW3, U2SURP, UBE2G2, UBE2Q2P1, UBE3B, UBR1, USP19, USP34, VCL, VEZF1, VPS13C, WDR27, WDR35, WDR6, WDR73, ZBED5, ZBED8,
ZBTB26, ZFX, ZKSCAN3, ZKSCAN8, ZMYM1, ZNF132, ZNF175, ZNF181, ZNF214, ZNF234, ZNF280D, ZNF32-AS2, ZNF320, ZNF337-AS1, ZNF343, ZNF347, ZNF354B, ZNF354C, ZNF397, ZNF471, ZNF491, ZNF496, ZNF502, ZNF507, ZNF512,
ZNF514, ZNF527, ZNF558, ZNF559, ZNF577, ZNF582, ZNF585A, ZNF585B, ZNF594, ZNF599, ZNF638, ZNF660, ZNF665, ZNF676, ZNF70, ZNF76, ZNF780B, ZNF879, ZRANB2, ZSCAN12, ZSCAN20, ZSCAN23, ZSCAN26, ZSCAN30, ZSCAN9
